# UBN1

Organism: Homo sapiens
Source: Harmonizome dataset Pathway Commons Protein-Protein Interactions
Set type: interacting protein
Association: protein-protein associations from low-throughput or high-throughput protein-protein interaction data
Measurement: association by data aggregation

ubinuclein 1.  (NCBI Entrez Gene Database, 29855)

Genes (623):
ABCF1, ABCF3, ACSM2B, ACTB, ACTL6A, ACTR1A, ACTR2, ADNP, AFG2A, AHNAK, AKAP8, ANAPC1, ANAPC2, ANAPC7, ANLN, ANXA11, ANXA7, AP1B1, ARCN1, ARFIP1, ARGLU1, ARHGEF1, ARHGEF2, ARID1A, ASF1A,
AURKB, BAIAP2L1, BAZ1A, BCAS2, BCLAF1, BID, BRD2, BRD4, BRD7, BRD8, BTAF1, BUB1, BUB1B, BUB3, BZW1, CABIN1, CAPG, CAPZA1, CARD10, CCNB1, CCT2, CCT3, CCT4, CCT5, CCT6A,
CCT7, CCT8, CDC16, CDC20, CDC23, CDC27, CDC5L, CDC73, CDK9, CDKN2AIP, CGN, CHD1L, CHD8, CHEK1, CHERP, CKAP5, CLASP1, CLINT1, CNOT1, CNOT10, CNOT12, CNOT3, CNTRL, COIL, COPA,
COPB1, COPB2, COPG1, COPG2, COPS5, CPSF2, CPSF3, CPSF7, CPT1A, CSE1L, CSTF3, CTNNA1, CTNND1, CUL1, CWC15, DBN1, DCTN2, DDB1, DDX17, DDX19A, DDX19B, DDX39A, DDX39B, DDX3X, DDX41,
DDX42, DDX47, DDX5, DDX50, DDX6, DEPDC7, DIAPH1, DIDO1, DMAP1, DNAJA1, DNM1L, DNM2, DOCK5, DOCK8, DOK6, DRG1, DSP, DTYMK, DYNC1H1, DYNC1LI1, DYNC1LI2, ECT2, EDC4, EEF1A1, EFTUD2,
EHD1, EHD4, EHMT1, EIF2A, EIF2B4, EIF2D, EIF2S3, EIF3B, EIF3G, EIF3I, EIF4A1, EIF4A2, EIF4A3, EIF4G2, EIF5B, ELAVL1, ELF2, ELP1, ENAH, EP400, EPB41L3, EPPK1, EPS15L1, EPS8L2, ERAL1,
ERCC1, ERCC6L, ESR1, ESR2, ETF1, ETV6, EWSR1, EXOC2, EXOC4, EXOC5, EXOC7, EXOSC10, EXOSC4, FAF1, FANCD2, FANCI, FASN, FEN1, FERMT1, FHOD1, FMR1, FTSJ3, FUS, FXR2, GAPDH,
GATAD2A, GCC2, GCN1, GEMIN4, GEMIN6, GMPS, GNAS, GNB3, GNL3, GOLGB1, GPS2, GSDME, GSN, GTF2I, GTF3C2, GTF3C3, GTF3C4, GTF3C5, GTPBP1, GULP1, H2BC12L, H3-3A, H4C6, HAUS7, HBS1L,
HDAC1, HDAC2, HDLBP, HELLS, HIC2, HIP1R, HIRA, HLTF, HNRNPA2B1, HNRNPC, HNRNPCL1, HNRNPF, HNRNPH1, HNRNPH2, HNRNPK, HNRNPM, HNRNPU, HSP90AA1, HSP90AB1, HSP90B1, HSPA12A, HSPA1B, HSPA5, HSPA6, HSPA8,
HSPB1, HSPD1, HUWE1, ILF2, INTS1, INTS3, INTS6, INTS8, IPO5, IPO7, IPO9, IQGAP1, ITPK1, KANK2, KANSL1, KDM1A, KHDRBS1, KIF11, KIF21A, KIF2C, KIF4A, KNL1, KPNA2, KPNB1, LACTB,
LAMB1, LAS1L, LENG9, LIMA1, LIMS1, LMNA, LMNB1, LMO7, LRRC1, LRRC40, LRRC59, LRWD1, MACF1, MAD1L1, MAGEE2, MAP2K4, MAP2K7, MAP7, MARK2, MATR3, MDN1, MED1, MED12, MED12L, MED16,
MED17, MED4, MELK, MIDEAS, MKI67, MLLT1, MPP2, MRE11, MRPS15, MRPS22, MSH2, MSH6, MTA2, MTA3, MTREX, MVP, MYBBP1A, MYC, MYH13, MYH14, MYH4, MYH7, MYH7B, MYH9, MYL6,
MYLK2, MYO15B, MYO1C, MYO1D, NACC1, NAT10, NBN, NCAPD2, NCAPH, NCOA3, NCOR1, NDC80, NEBL, NEFH, NELFB, NF1, NFKB2, NIBAN2, NIPBL, NKRF, NOLC1, NONO, NOP56, NPM1, NRG1,
NRIP1, NSF, NSUN5, NUDC, NUDT21, NUF2, NUP107, NUP155, NUP93, ORC2, ORC3, OXSR1, PAK4, PARP1, PARVA, PARVB, PCBP1, PCBP2, PCNT, PDLIM7, PELO, PELP1, PFKM, PFKP, PHGDH,
PICALM, PIP, PKN2, PKP3, PLEC, PLK1, PLRG1, PNN, POLD1, POLR1C, POLR1E, POLR2A, POLR3D, POLR3E, POM121, PPFIA1, PPM1D, PPP1CA, PPP2R1A, PPRC1, PRCC, PRKDC, PRP4K, PRPF19, PRPF3,
PRPF6, PRPF8, PSMC1, PSMC2, PSMC3, PSMC4, PSMC5, PSMC6, PSMD1, PSMD11, PSMD12, PSMD13, PSMD2, PSMD3, PSTPIP2, PTBP1, PTBP2, PTBP3, PTCD3, PTPN23, PUM1, PURA, PURB, PWP1, RACGAP1,
RAD18, RAD50, RALY, RANBP2, RANGAP1, RAVER1, RB1, RBBP4, RBBP5, RBBP7, RBM10, RBM14, RBM17, RBM28, RBM39, RBM4, RBM45, RBM7, RBMX, RCOR1, RFC1, RFC2, RFC3, RFC4, RFC5,
RFX1, RFX5, RIF1, RIMS2, RNF130, RNF17, RNF32-DT, ROCK2, RPL10A, RPL13, RPL17, RPL18A, RPL22, RPL23, RPL24, RPL29, RPL31, RPL36AL, RPL7, RPL7A, RPLP0, RPS11, RPS13, RPS16, RPS17,
RPS18, RPS25, RPS26, RPS27L, RPS3, RPS4X, RPS6KA4, RPS6KB2, RPS9, RRP1, RRP12, RRP1B, RTCB, RUVBL1, RUVBL2, RXRB, SART1, SCAF8, SCRIB, SCYL2, SEC23A, SEC24C, SEH1L, SEMG2, SENP3,
SEPTIN9, SETX, SF3A1, SF3A2, SF3A3, SF3B1, SF3B2, SF3B3, SFI1, SFPQ, SHC1, SHROOM3, SIN3A, SMARCA5, SMARCAD1, SMARCB1, SMARCC1, SMARCC2, SMARCD1, SMARCE1, SMC1A, SMC2, SMC3, SMC4, SMCHD1,
SMN2, SNAPC4, SNRNP200, SNRNP40, SNRNP70, SNRPA, SNRPA1, SNRPD1, SNRPD3, SNRPE, SNW1, SNX12, SNX2, SPEN, SPOUT1, SPTAN1, SPTBN1, SPTBN2, SREK1, SRP54, SRP68, SRP72, SRRM1, SRRM2, SRSF1,
SRSF4, SRSF7, SSUH2, STAB1, STAG2, STAT3, STAU1, STK24, STK31, SUGT1, SUMO1, SUPT16H, SURF6, SYMPK, TAF15, TAF5L, TANC2, TARDBP, TBL1XR1, TCP1, THAP1, THRAP3, TIAL1, TJP1, TJP2,
TLN1, TLN2, TMOD3, TMPO, TNFAIP2, TNPO1, TP53, TPR, TPX2, TRAP1, TRIM21, TRIM28, TRIP13, TRMT1L, TRRAP, TRUB1, TSG101, TTC21B, TUBA1C, TUBA4A, TUBB, TUBB4B, TUBG1, TUBGCP2, TUBGCP3,
TUBGCP4, TWF1, U2AF1, U2AF2, U2SURP, UBA5, UBA52, UBE2M, UBE2N, UBE2S, UBL4A, UBR3, UCHL5, UMPS, UNC45A, UPF1, UPF2, USO1, USP10, USP24, USP39, VIM, VMAC, VPS33A, VPS33B,
VPS36, VPS41, VPS51, WDR18, WDR33, WDR36, WNK4, WRNIP1, XPO5, XRN2, YEATS4, YLPM1, YWHAE, ZBTB7C, ZC3H18, ZC3HAV1, ZC3HC1, ZFP91, ZFR, ZNF512B, ZNF606, ZNF638, ZSWIM9

Link: http://www.ncbi.nlm.nih.gov/gene/29855
